GO term: pupariation
Species: Drosophila melanogaster
Database: Gene Ontology annotations
Description: The onset of prepupal development when the larval stops crawling, everts its spiracles and the larval cuticle becomes the puparium or pupal case that surrounds the organism for the duration of metamorphosis.
Identifier: GO:0035073
Synonyms: puparium biosynthesis; puparium formation
Parent terms: is a multicellular organismal process; part of prepupal development
Aspect: biological process
Evidence codes: IMP mutant phenotype; ISS sequence or structural similarity

Genes annotated directly (12):
- crc (cryptocephal): involved in, IMP PMID:10924469
- EcR (Ecdysone receptor): involved in, IMP PMID:10851134; IMP PMID:15950604
- ftz-f1 (ftz transcription factor 1): involved in, IMP PMID:23637637
- hfw (halfway): involved in, IMP PMID:15189568
- Ilp8 (Insulin-like peptide 8): involved in, IMP PMID:22556250; IMP PMID:22556251
- RpL7 (Ribosomal protein L7): involved in, IMP PMID:22556251
- Snmp1 (Sensory neuron membrane protein 1): involved in, IMP PMID:23637637
- Sumo (Small ubiquitin like modifier): involved in, IMP PMID:23637637
- swi2 (swi2): involved in, ISS PMID:15189568
- Syx7 (Syntaxin 7): involved in, IMP PMID:22556251
- tsl (torso-like): involved in, IMP PMID:23094137
- usp (ultraspiracle): involved in, IMP PMID:23211750
